Organism: Mus musculus
Source: RegNetwork

Targets (10):
Chuk, Eya1, Pdia3, Ikbkg, Ikbkb, Eya2, Sharpin, Ireb2, Rnf31, Ube2l3

Regulator: Rbck1 (RanBP-type and C3HC4-type zinc finger containing 1)
